# protein refolding

Organism: Rattus norvegicus
Source: Gene Ontology annotations
Aspect: biological process
Evidence codes: IBA biological aspect of ancestor; IEA electronic annotation; ISO sequence orthology; ISS sequence or structural similarity

The process carried out by a cell that restores the biological activity of an unfolded or misfolded protein, using helper proteins such as chaperones.

Genes annotated directly (10):
- Hspa1b (heat shock protein family A (Hsp70) member 1B): involved in, ISS; IBA; ISO
- Hspa2 (heat shock protein family A (Hsp70) member 2): involved in, IBA; IEA; ISO
- Dnaja4 (DnaJ heat shock protein family (Hsp40) member A4): involved in, ISO
- ENSRNOG00000065699: involved in, IEA
- B2m (beta-2 microglobulin): acts upstream of or within, ISO
- Hspa8 (heat shock protein family A (Hsp70) member 8): involved in, ISS; IBA; ISO
- Hspd1l1 (heat shock protein family D (Hsp60) member 1 like 1): involved in, IEA
- Hspa1l (heat shock protein family A (Hsp70) member 1 like): involved in, IBA; ISO
- Hspa1a (heat shock protein family A (Hsp70) member 1A): involved in, ISS; IBA; ISO
- Dnaja2 (DnaJ heat shock protein family (Hsp40) member A2): involved in, IBA; ISO

Genes annotated directly: involved in, IBA (9):
Cryab, Hspb1, Hspa5, Hspa14, Hspa13, Hspb6, Cryaa, Hspa9, Hspb2

Genes annotated directly: involved in, IEA; ISO (4):
- Dnajb2 (DnaJ heat shock protein family (Hsp40) member B2)
- Hspd1 (heat shock protein family D (Hsp60) member 1)
- Sdf2 (stromal cell derived factor 2)
- Sdf2l1 (stromal cell-derived factor 2-like 1)

Identifier: GO:0042026
Parent terms: is a protein folding
